ADRA2B
Homo sapiens, miEAA, miRTarBase mature

microRNAs (35):
- hsa-miR-1245a
- hsa-miR-1247-5p
- hsa-miR-1343-5p
- hsa-miR-15a-5p
- hsa-miR-15b-5p
- hsa-miR-16-5p
- hsa-miR-195-5p
- hsa-miR-214-3p
- hsa-miR-3150a-3p
- hsa-miR-3175
- hsa-miR-361-3p
- hsa-miR-3619-5p
- hsa-miR-424-5p
- hsa-miR-4286
- hsa-miR-4291
- hsa-miR-4659a-3p
- hsa-miR-4659b-3p
- hsa-miR-4667-5p
- hsa-miR-4691-5p
- hsa-miR-4700-5p
- hsa-miR-497-5p
- hsa-miR-542-5p
- hsa-miR-6749-3p
- hsa-miR-6763-5p
- hsa-miR-6777-5p
- hsa-miR-6792-3p
- hsa-miR-6825-5p
- hsa-miR-6838-5p
- hsa-miR-6875-3p
- hsa-miR-6889-5p
- hsa-miR-761
- hsa-miR-8079
- hsa-miR-8089
- hsa-miR-922
- hsa-miR-939-5p
